Gene set: breast cancer; prostate cancer
Species: Homo sapiens
Database: Harmonizome dataset GAD Gene-Disease Associations
Description: disease cluster belonging to disease group cancer (Genetic Association Database)
Set type: disease
Association: gene-disease associations curated from genetic association studies
Measurement: genetic association by data aggregation from genome-wide association and other genetic association studies

Genes (62):
- ACVR1 (activin A receptor type 1)
- ACVR2A (activin A receptor type 2A)
- AKR1C3 (aldo-keto reductase family 1 member C3)
- AR (androgen receptor)
- CGA (glycoprotein hormones, alpha polypeptide)
- COMT (catechol-O-methyltransferase)
- CYP11A1 (cytochrome P450 family 11 subfamily A member 1)
- CYP17A1 (cytochrome P450 family 17 subfamily A member 1)
- CYP19A1 (cytochrome P450 family 19 subfamily A member 1)
- CYP1A1 (cytochrome P450 family 1 subfamily A member 1)
- CYP1A2 (cytochrome P450 family 1 subfamily A member 2)
- CYP1B1 (cytochrome P450 family 1 subfamily B member 1)
- CYP3A4 (cytochrome P450 family 3 subfamily A member 4)
- ESR1 (estrogen receptor 1)
- ESR2 (estrogen receptor 2)
- FSHB (follicle stimulating hormone subunit beta)
- FSHR (follicle stimulating hormone receptor)
- GHR (growth hormone receptor)
- GHRH (growth hormone releasing hormone)
- GHRHR (growth hormone releasing hormone receptor)
- GNRH1 (gonadotropin releasing hormone 1)
- GNRHR (gonadotropin releasing hormone receptor)
- HSD17B1 (hydroxysteroid 17-beta dehydrogenase 1)
- HSD17B2 (hydroxysteroid 17-beta dehydrogenase 2)
- HSD17B3 (hydroxysteroid 17-beta dehydrogenase 3)
- HSD17B4 (hydroxysteroid 17-beta dehydrogenase 4)
- HSD3B1 (hydroxy-delta-5-steroid dehydrogenase, 3 beta- and steroid delta-isomerase 1)
- HSD3B2 (hydroxy-delta-5-steroid dehydrogenase, 3 beta- and steroid delta-isomerase 2)
- IGF1 (insulin like growth factor 1)
- IGF1R (insulin like growth factor 1 receptor)
- IGF2 (insulin like growth factor 2)
- IGF2R (insulin like growth factor 2 receptor)
- IGFALS (insulin like growth factor binding protein acid labile subunit)
- IGFBP1 (insulin like growth factor binding protein 1)
- IGFBP2 (insulin like growth factor binding protein 2)
- IGFBP3 (insulin like growth factor binding protein 3)
- IGFBP4 (insulin like growth factor binding protein 4)
- IGFBP5 (insulin like growth factor binding protein 5)
- IGFBP6 (insulin like growth factor binding protein 6)
- INHA (inhibin subunit alpha)
- INHBA (inhibin subunit beta A)
- INHBB (inhibin subunit beta B)
- INSR (insulin receptor)
- IRS1 (insulin receptor substrate 1)
- IRS2 (insulin receptor substrate 2)
- LHCGR (luteinizing hormone/choriogonadotropin receptor)
- MC2R (melanocortin 2 receptor)
- PGR (progesterone receptor)
- POMC (proopiomelanocortin)
- POU1F1 (POU class 1 homeobox 1)
- PRL (prolactin)
- PRLR (prolactin receptor)
- SHBG (sex hormone binding globulin)
- SRD5A1 (steroid 5 alpha-reductase 1)
- SRD5A2 (steroid 5 alpha-reductase 2)
- SST (somatostatin)
- SSTR1 (somatostatin receptor 1)
- SSTR2 (somatostatin receptor 2)
- SSTR3 (somatostatin receptor 3)
- SSTR4 (somatostatin receptor 4)
- SSTR5 (somatostatin receptor 5)
- UGT2B7 (UDP glucuronosyltransferase family 2 member B7)
